negative regulation of cardiac conduction
Rattus norvegicus, Gene Ontology annotations

Any process that stops, prevents or reduces the frequency, rate or extent of cardiac conduction.

Identifier: GO:1903780
Synonyms: down regulation of cardiac conduction; down-regulation of cardiac conduction; downregulation of cardiac conduction
Parent terms: is a negative regulation of biological process; is a regulation of cardiac conduction
Regulates: negatively regulates cardiac conduction
Aspect: biological process
Evidence codes: IEA electronic annotation; ISO sequence orthology

Genes annotated directly (1):
- Gjd3 (gap junction protein, delta 3): involved in, IEA; ISO
